# tRNA (guanine(37)-N1)-methyltransferase activity

Organism: Aspergillus nidulans FGSC A4
Source: Gene Ontology annotations
Aspect: molecular function
Evidence codes: IEA electronic annotation

Catalysis of the reaction: S-adenosyl-L-methionine + guanine(37) in tRNA = N(1)-methylguanine(37) in tRNA + S-adenosyl-L-homocysteine.

Genes annotated directly (1):
- trm5 (tRNA (guanine) methyltransferase): enables, IEA

Identifier: GO:0052906
Synonyms: tRNA (guanine(37)-N(1))-methyltransferase activity; tRNA (guanosine(37)-N(1))-methyltransferase activity; tRNA (guanosine(37)-N1-)-methyltransferase activity
Parent terms: is a tRNA (guanine) methyltransferase activity
